Organism: Rattus norvegicus
Source: SMPDB, Enrichment Map gene sets
Note: members projected from human orthologs

Genes (16):
Slc3a2, Slc4a4, Slc7a7, Slc6a20a, Slc9a1, Ca1, Slc7a5, Aqp1, Slc22a2, Slc22a6, Slc1a1, Slc7a9, Slc7a6, Slc3a1, Slc38a4, Slc7a8

Pathway: Kidney Function- Proximal Convoluted Tubule
Identifier: SMP0121001
